bladder carcinoma
Homo sapiens, Harmonizome dataset HPO Gene-Disease Associations

A carcinoma that forms in tissues of the bladder.. Bladder carcinoma is a carcinoma arising from the bladder epithelium. Approximately 90% of the bladder carcinomas are transitional cell carcinomas. The remainder are squamous cell carcinomas, adenocarcinomas and small cell neuroendocrine carcinomas.|A carcinoma that arises_from tissues of the bladder.|A carcinoma arising from the bladder epithelium. Approximately 90% of the bladder carcinomas are transitional cell carcinomas. The remainder are squamous cell carcinomas, adenocarcinomas and small cell neuroendocrine carcinomas. (Experimental Factor Ontology, EFO_0000292)

Link: http://compbio.charite.de/hpoweb/showterm?id=HP:0002862
Set type: phenotype
Association: gene-phenotype associations by mapping disease genes to disease phenotypes
Measurement: association by data aggregation

Genes (24):
- AKT1 (AKT serine/threonine kinase 1)
- APC (APC regulator of Wnt signaling pathway)
- ATP7A (ATPase copper transporting alpha)
- AXIN2 (axin 2)
- BAX (BCL2 associated X, apoptosis regulator)
- BUB1B (BUB1 mitotic checkpoint serine/threonine kinase B)
- CTNNB1 (catenin beta 1)
- DCC (DCC netrin 1 receptor)
- EP300 (EP300 lysine acetyltransferase)
- FGFR3 (fibroblast growth factor receptor 3)
- FLCN (folliculin)
- HRAS (HRas proto-oncogene, GTPase)
- KRAS (KRas proto-oncogene, GTPase)
- MCC (MCC regulator of Wnt signaling pathway)
- MLH3 (mutL homolog 3)
- NRAS (NRAS proto-oncogene, GTPase)
- PDGFRL (platelet derived growth factor receptor like)
- PIK3CA (phosphatidylinositol-4,5-bisphosphate 3-kinase catalytic subunit alpha)
- PTEN (phosphatase and tensin homolog)
- PTPN12 (protein tyrosine phosphatase non-receptor type 12)
- PTPRJ (protein tyrosine phosphatase receptor type J)
- RAD54B (RAD54 homolog B)
- RB1 (RB transcriptional corepressor 1)
- TP53 (tumor protein p53)
